initiation-specific glycolipid 1,6-alpha-mannosyltransferase activity
Candida parapsilosis CDC317, Gene Ontology annotations

Catalysis of the transfer of an alpha-D-mannosyl residue from GDP-mannose to Man(8)GlcNAc or Man(9)GlcNAc via an alpha-(1->6)-D-mannosyl-D-mannose linkage to form Man(9)GlcNAc or Man(10)GlcNAc, respectively. This is the first step specific to the biosynthesis of the outer chain of yeast mannoproteins.

Identifier: GO:0033164
Synonyms: glycolipid 6-alpha-mannosyltransferase activity
Parent terms: is a alpha-1,6-mannosyltransferase activity
Aspect: molecular function
Evidence codes: IEA electronic annotation

Genes annotated directly (1):
- OCH1 (Och1p): enables, IEA
